chromosome 1q41-q42 deletion syndrome
Rattus norvegicus, Alliance of Genome Resources disease annotations

A chromosomal deletion syndrome that has material basis in deletion of the chromosome 1q41-q42 region.

Identifier: DOID:0060412
Synonyms: 1q41-q42 microdeletion syndrome; 1q41q42 microdeletion syndrome
Parent terms: is a autosomal genetic disease; is a chromosomal deletion syndrome; is a holoprosencephaly
Evidence codes: IEA electronic annotation

Associated genes (1):
- Tp53bp2 (tumor protein p53 binding protein, 2): implicated via orthology, IEA based on Trp53bp2 (Mmu)
